HMDB Metabolites of Enzymes
Organism: Homo sapiens
Source: Harmonizome
Biomolecular interactions between metabolites and proteins, such as processing enzymes, curated from literature

Malonic semialdehyde: ABAT, ALDH6A1
Etonogestrel: CYP3A4, ESR1, PGR
Raltitrexed: FPGS, TYMS
CDP-DG(16:0/18:1(11Z)): CDIPT, CDS1, CDS2, PGS1
Theobromine: ADORA1, ADORA2A, CYP1A2, CYP2E1, PDE4B, XDH
Ethynodiol Diacetate: ESR1, PGR
  A terminal acetylenic compound that has formula C24H32O4. (Chemical Entities of Biological Interest Ontology, CHEBI_31580)
Hesperetin: CYP1A2, MTTP, SOAT1
  A trihydroxyflavanone having the three hydroxy gropus located at the 3'-, 5- and 7-positions and an additional methoxy substituent at the 4'-position. (Chemical Entities of Biological Interest Ontology, CHEBI_28230)
Cycloserine: DDC
Frovatriptan: CYP1A2, HTR1B, HTR1D
CL(22:5(4Z,7Z,10Z,13Z,16Z)/18:2(9Z,12Z)/18:2(9Z,12Z)/18:1(9Z)): APOH, CRLS1, LCLAT1
Pirenzepine: CHRM1
3-Indolebutyric acid: B2M
3-Hydroxy-5-methylhex-4-enoyl-CoA: HADH
  A polyol that has formula C28H46N7O18P3S. (Chemical Entities of Biological Interest Ontology, CHEBI_80512)
CL(22:6(4Z,7Z,10Z,13Z,16Z,19Z)/20:3(5Z,8Z,11Z)/18:2(9Z,12Z)/18:1(9Z)): APOH, CRLS1, LCLAT1
Topotecan: ABCB1, ABCG2, CYP3A4, TOP1MT
  A pyranoindolizinoquinoline used as an antineoplastic agent. It is a derivative of camptothecin and works by binding to the topoisomerase I-DNA complex and preventing religation of these 328 single strand breaks. (Chemical Entities of Biological Interest Ontology, CHEBI_63632)
Acetohydroxamic Acid: MMP12
6-Thioxanthine 5'-monophosphate: GMPS, IMPDH1, IMPDH2
  An organic molecule that has formula C10H13N4O8PS. (Chemical Entities of Biological Interest Ontology, CHEBI_80612)
N(6)-(Octanoyl)lysine: LIAS, LIPT2
Caffeic acid: ALOX5
  A hydroxycinnamic acid that is cinnamic acid in which the phenyl ring is substituted by hydroxy groups at positions 3 and 4. It exists in cis and trans forms; the latter is the more common. (Chemical Entities of Biological Interest Ontology, CHEBI_36281)
Anandamide: ABHD4, CNR1, FAAH, FAAH2, NAPEPLD
  A fatty amide obtained by the formal condensation of arachidonic acid with ethanolamine. (Chemical Entities of Biological Interest Ontology, CHEBI_2700)
Aprindine: CALM1, CYP2D6, SCN5A
Tungsten: GPHN
  A chromium group element atom that has formula W. (Chemical Entities of Biological Interest Ontology, CHEBI_27998)
1-Deoxynojirimycin: MAN1B1
Desflurane: ATP2C1, ATP5F1D, GABRA1, GLRA1, GRIA1, KCNA1
Cortisone: AKR1D1, DHRS2, HSD11B1, HSD11B2
  A C21-steroid that is pregn-4-ene substituted by hydroxy groups at positions 17 and 21 and oxo group at positions 3, 11 and 20. (Chemical Entities of Biological Interest Ontology, CHEBI_16962)
Adefovir Dipivoxil: ABCC4, ABCC5, SLC22A3, SLC22A6
LysoPE(0:0/20:5(5Z,8Z,11Z,14Z,17Z)): ENPP2
Succinic acid semialdehyde: ABAT, ADHFE1, AKR7A2, ALDH5A1
CDP-DG(18:1(9Z)/18:2(9Z,12Z)): CDIPT, CDS1, CDS2, PGS1
Alosetron: CYP1A2, CYP2C9, CYP2E1, CYP3A4, HTR3A
